Organism: Mus musculus
Source: Alliance of Genome Resources disease annotations
Evidence codes: IEA electronic annotation

Associated genes (1):
- Col12a1 (collagen, type XII, alpha 1): implicated via orthology, IEA based on COL12A1 (Hsa)

Disease: Ullrich congenital muscular dystrophy 2
An Ullrich congenital muscular dystrophy characterized by joint hypermobility, proximal contractures, and muscle weakness precluding ambulation that has material basis in homozygous mutation in the COL12A1 gene on chromosome 6q.
Identifier: DOID:0060948
Synonyms: UCMD2
Parent terms: is a Ullrich congenital muscular dystrophy
